Factor: Rb1 (RB transcriptional corepressor 1)
Species: Mus musculus
Database: ChIP-Atlas target genes
Method: ChIP-seq peaks within 1 kb of the transcription start site, averaged over public experiments; at most 1,000 genes are listed

Genes ranked by mean peak score (16):
- Med16 (mediator complex subunit 16)
- Rps29 (ribosomal protein S29)
- Asmt (acetylserotonin O-methyltransferase)
- Oasl1 (2'-5' oligoadenylate synthetase-like 1)
- Pgk1 (phosphoglycerate kinase 1)
- Pou5f1 (POU domain, class 5, transcription factor 1)
- Sox2 (SRY (sex determining region Y)-box 2)
- Eef1a1 (eukaryotic translation elongation factor 1 alpha 1)
- Klf4 (Kruppel-like transcription factor 4 (gut))
- Mtrnr2l7 (mt-Rnr2 like 7)
- Vmn2r4 (vomeronasal 2, receptor 4)
- Npm2 (nucleophosmin/nucleoplasmin 2)
- Evc2 (EvC ciliary complex subunit 2)
- Cdh1 (cadherin 1)
- Neo1 (neogenin)
- Uhrf1 (ubiquitin-like, containing PHD and RING finger domains, 1)
